Organism: Canis lupus familiaris
Source: Gene Ontology annotations
Aspect: molecular function
Evidence codes: IBA biological aspect of ancestor; IEA electronic annotation

Genes annotated directly: enables, IEA; IBA (4):
A0A5F4C1E3, A0A8I3NWY7, A0A8I3RQM2, DHFR

GO term: dihydrofolate reductase activity
Catalysis of the reaction: 5,6,7,8-tetrahydrofolate + NADP+ = 7,8-dihydrofolate + NADPH + H+.
Identifier: GO:0004146
Synonyms: dihydrofolate reduction
Parent terms: is a oxidoreductase activity, acting on the CH-NH group of donors, NAD or NADP as acceptor
